GO term: nuclear receptor-mediated steroid hormone signaling pathway
Species: Canis lupus familiaris
Database: Gene Ontology annotations
Description: A nuclear receptor-mediated signaling pathway initiated by a steroid binding to an intracellular receptor of the nuclear receptor protein family, and ending with regulation of a downstream cellular process, e.g. transcription.
Identifier: GO:0030518
Synonyms: intracellular steroid hormone receptor signaling pathway
Parent terms: is a steroid hormone receptor signaling pathway; is a nuclear receptor-mediated signaling pathway
Child terms with annotated genes: estrogen receptor signaling pathway (12); androgen receptor signaling pathway (10); nuclear receptor-mediated corticosteroid signaling pathway (2); progesterone receptor signaling pathway (7)
Aspect: biological process
Evidence codes: IBA biological aspect of ancestor; IEA electronic annotation

Genes annotated directly (3):
- NR3C2 (nuclear receptor subfamily 3 group C member 2): involved in, IBA
- NR3C1 (nuclear receptor subfamily 3 group C member 1): involved in, IBA
- PGR (progesterone receptor): involved in, IBA; IEA

Genes annotated directly: involved in, IEA (15):
ABHD2, CALCOCO1, ESRRA, ESRRB, ESRRG, GPER1, MED1, OR51E2, PAQR7, PAQR8, PDE3A, RXRA, RXRB, RXRG, UBE3A

Further genes annotated to more specific terms (23):
CCDC62, NKX3-1, SAFB, POU4F2, SCGB2A2, AR, DDX5, DDX17, UBR5, NCOA1, RWDD1, DAXX, PADI2, WBP2, TRIP4, ZMIZ1, ZDHHC7, ESR2, NEDD4, PHB1, ESR1, PPARGC1B, TMF1
